# protein transmembrane transporter activity

Organism: Homo sapiens
Source: Harmonizome dataset GO Molecular Function Annotations 2015
Set type: molecular function

Catalysis of the transfer of a protein from one side of a membrane to the other. (Gene Ontology, GO_0008320)

Genes (14):
GPIHBP1, TOMM7, TOMM40, TIMM23, AZGP1, TIMM22, TOMM70, TIMM17B, MCL1, SEC61G, TIMM44, TOMM22, TIMM17A, TOMM20

Link: http://amigo.geneontology.org/amigo/term/GO:0008320
